Organism: Homo sapiens
Source: Enrichr library lncHUB lncRNA Co-Expression
Set type: genes whose expression correlates most with the named gene across public RNA-seq samples
Resource: https://amp.pharm.mssm.edu/lnchub/

Genes (100):
ST3GAL4 ACCSL FMN1 CABLES1 SYDE1 HPS5 PARVB PPT2 FAM178B TRIB2 MFSD12 CEP295NL CAPN3 MMP17 VAT1 LZTS1 CA14 EXTL1 ALX1 TYR PKNOX2 GYPC RAB38 SGCD SLC24A5
OR9G1 TBC1D16 OR7A5 ST6GALNAC2 GYG2 GMPR AP1S2 TYRP1 HPS4 GLMP ANXA5 KLF14 RENBP ST3GAL6 PAX3 GAPDHS DCT LONRF1 OCA2 TSPAN10 CRTAC1 PIR MAP3K11 EDNRB SNCA
P2RX7 SDCBP PPT2-EGFL8 RGS20 CTNS CLCN7 ABCD1 FBXO7 CDK2 SLC45A2 ROPN1 C16orf96 C10orf90 STK32A ITPKB ROPN1B SOX10 ZNF749 WDR81 TRPM1 CCDC179 FAM167B TEKTIP1 TFAP2A AGPAT1
LRRN4CL FZD9 PRAME ASB11 ZNF280A TBC1D7 MLANA HACL2 PRAMEF19 TRIM63 PMEL ABCB5 KCNAB2 MITF GPR143 SNX8 IGSF11 CHCHD6 TMEM201 BCAS3 MOK IRF4 MYEF2 NSG1 OR7C1

Set: LINC00681
